GO term: omega-amidase activity
Species: Macaca mulatta
Database: Gene Ontology annotations
Description: Catalysis of the reaction: a monoamide of a dicarboxylic acid + H2O = a dicarboxylate + NH4+. Substrates include 2-oxosuccinamate and 2-oxoglutaramate, which get converted to oxaloacetate and 2-oxoglutarate, respectively.
Identifier: GO:0050152
Synonyms: w-amidase activity
Parent terms: is a hydrolase activity, acting on carbon-nitrogen (but not peptide) bonds, in linear amides
Child terms with annotated genes: 2-oxoglutaramate amidase activity (1)
Aspect: molecular function
Evidence codes: IBA biological aspect of ancestor; IEA electronic annotation

Genes annotated directly (1):
- NIT2 (nitrilase family member 2): enables, IEA; IBA
